Organism: Homo sapiens
Source: Rat Genome Database disease ontology annotations
Evidence codes: EXP inferred from experiment; IAGP association of genotype and phenotype; IEP expression pattern

Genes annotated directly (5):
- AVP (arginine vasopressin): EXP from CTD PMID:10440088
- DNMT3B (DNA methyltransferase 3 beta): IEP PMID:22572543
- CYP2D6 (cytochrome P450 family 2 subfamily D member 6 (gene/pseudogene)): severity, IAGP PMID:11055624
- OXT (oxytocin/neurophysin I prepropeptide): EXP from CTD PMID:10440088
- GSTM1 (glutathione S-transferase mu 1): severity, IAGP PMID:11055624

Disease: Dysmenorrhea
Painful menstruation.
Identifier: DOID:9008644
Synonyms: Dysmenorrheas; Menstrual Pain; Menstrual Pains; Painful Menstruation; Painful Menstruations
Parent terms: is a Menstruation Disturbances; is a Pelvic Pain
